Organism: Homo sapiens
Source: Harmonizome dataset COSMIC Cell Line Gene Mutation Profiles
Set type: cell line
Association: gene-cell line associations by mutation of gene in cell line
Measurement: gene mutation by data aggregation

Genes (550):
ABCA8 ABCB1 ABCC9 ABCG4 ACACB ACAN ACCSL ACOT9 ACSM2B ACSM4 ACTB ACTR10 ADAM22 ADAMTS5 ADAMTS6 ADGRD1 ADGRL2 ADGRL3 ADIPOR1 AGBL1 AHNAK ALAS1 ALKBH8 ALMS1 ALOX15
ALX1 ANKRD30B ANKRD36BP1 ANKRD44 ANKRD60 AP4B1 APC APOA4 ARHGAP22 ARHGAP25 ARHGAP4 ARHGEF6 ARHGEF7 ARMC5 ARMCX2 ARPC1A ASGR2 ASIC4 ASXL3 ATE1 ATF7IP2 ATP12A ATP1A2 ATP1B2 ATP8A2
AUTS2 BAAT BAZ2A BBS4 BCAP29 BCL9L BFAR BFSP2 BLTP3A BMP3 BOLL BPI BPTF BRAF BRD3 C2CD5 CA11 CABP7 CALN1 CAMTA1 CARMIL2 CASP8 CATSPERT CC2D2A CCDC117
CCDC120 CCDC141 CCSER2 CD200R1 CD36 CDC23 CDC42BPB CDH10 CDKL5 CEP68 CERS3 CFAP57 CFAP70 CFHR4 CGRRF1 CHD5 CHD6 CHD9 CHIA CHIC1 CHUK CLCN4 CLPB COG1 COL4A1
COL6A6 CPSF2 CPT1A CPZ CRYBG3 CSMD2 CSN3 CTDSPL CTSD CUX2 CYB5R4 CYP11A1 CYP2B6 DAG1 DAZAP2 DCAF7 DENND2D DISP1 DLD DLX6 DMD DMGDH DMRTB1 DMXL1 DNAH17
DNAH5 DNAH9 DNAJB2 DNMBP DPY19L4 DRC11 DSP DUOXA1 DYRK3 DYSF DZIP1L E2F1 EDNRB EFNA4 EGR2 ELAPOR2 ELK3 ELP1 ENPP6 EPB41L3 EPHA8 EPHB1 EPHB4 EPRS1 ERI2
ERMAP ESPN ESRP2 ETV3 ETV6 EVC EVPL EXOC1 EXTL1 EXTL3 F13B FAM133A FAM135B FAM161A FAM181A FAM47C FAM78A FANCM FASTKD5 FAT4 FBP1 FBXL16 FBXO34 FBXO40 FCAR
FCGBP FCGR2B FCRL4 FDXR FFAR3 FGA FHAD1 FKBP5 FLG FLT3 FMN2 FOLR3 FOXN4 FOXP3 FPR3 FRAS1 FREM2 FRG1BP FSD2 FTH1P19 GAGE10 GC GGT7 GHR GJA10
GLB1L GLOD5 GNB1 GOLGA5 GOLGA6A GOLGA6C GPR158 GRIK1 GRIN2C GRK3 GTF2IRD2B GTPBP4 H2BC26 HACD2 HAO1 HDAC9 HEG1 HEPACAM HEPHL1 HERC2 HES1 HLCS HNRNPC HOXD10 HOXD8
HPS4 HRNR HSD17B12 HSPA12A HSPA9 HTR1E HUWE1 HYDIN IARS1 IFT122 IFT38 IGSF1 ILK IMPG2 IPO8 ITGA7 ITGA9 ITGBL1 ITIH3 ITSN1 JAKMIP3 JMJD7-PLA2G4B JPH3 JSRP1 KAT6B
KCNN3 KCNQ2 KHK KIAA1217 KIAA1586 KIAA1671 KIF17 KIF26B KLF5 KLHL7 KMT2C KMT2D KNDC1 KPNA7 KRABD5 LAMA3 LENG8 LHX9 LMTK2 LOXL1 LRIG2 LRIT2 LRP5L LRRC37A3 LRRC4C
LRRC7 LRRIQ4 LUZP2 LYSMD1 MAGEB3 MAGI1 MAML3 MAP10 MAP7D2 MARS1 MATR3 MCF2L MCM7 MEF2C MEP1B MINDY3 MINK1 MKI67 MMP13 MMP9 MPI MST1R MTBP MTTP MUC12
MUC16 MUC17 MUC20 MVD MX1 MXRA5 MYBPC2 MYH6 MYO1D MYOM1 MYT1L NAALAD2 NAE1 NBEA NBEAL2 NCKAP5 NEB NEFM NEO1 NFATC4 NHS NID2 NKD2 NLRP12 NOBOX
NOS3 NPC1L1 NPSR1 NRXN1 NUCB1 NUDT19 NUP155 NUP205 OPN1LW OPRL1 OR14I1 OR1S1 OR1S2 OR2D2 OR5D18 OR5F1 OR6B2 OR6N2 OR8B3 OR9Q1 OSR1 OTUD7B OXT PACRG PARD3
PASD1 PAX3 PAX8 PCDH10 PCDH12 PCDHA7 PCDHB10 PCDHB4 PCDHGB2 PCF11 PCGF6 PDE1B PDE3A PDE4DIP PDILT PDXDC1 PDZD2 PEG3 PER3 PEX12 PGM2 PHKB PHYH PIK3CA PITPNC1
PKLR PLEKHG1 PLK3 PLXNA4 PMFBP1 POLN POLQ POU2F1 PPFIA2 PPP2R5C PRAMEF12 PRDM16 PRKCE PRKCI PROM2 PTPRD PTPRG PTPRM PXK PZP RABL3 RBM25 RBPMS2 RERGL RFC1
RGS19 RHBG RHO RNF113B RNF212 RNFT2 RRAGB RRP12 RUSC1 SACS SALL4 SAMD4A SAMD9L SANBR SATB2 SCAF11 SCAF4 SCN10A SCN1A SDK1 SEMA7A SEPTIN5 SERPINA7 SFTPB SFTPD
SH3TC1 SHCBP1 SHLD2 SIN3A SIRPB1 SKIC2 SLC12A1 SLC13A1 SLC26A4 SLC34A1 SLC39A10 SLC39A12 SLC47A2 SLC7A3 SLFN11 SMAD4 SMAGP SMO SMOC2 SMPD2 SOAT1 SPEN SPG11 STAP1 STARD3NL
SUSD2 SVIL SVOPL SYNE1 SYPL1 TACC2 TACR3 TANC1 TANGO6 TCHHL1 TECTA TEX11 TEX261 TFCP2 TG TGFB1I1 TGIF2LX TGM6 THSD4 TKTL2 TLL1 TM9SF1 TMC8 TMCC3 TMED2
TMEM132E TMEM81 TMEM8B TNXB TOB1 TP53 TP63 TRAF3IP2 TRIM24 TRIM41 TRIM64B TRPC4 TSNAXIP1 TTC14 TTC27 TTN TUBB8 UBA3 UBASH3A UFC1 UFM1 USH1C USH2A USP12 USP29
USP42 UTP20 UTP25 UTRN VCAN VDAC1 VMA22 VPS53 WDFY3 WDR17 WDR5 WDR72 WDR76 WDR87 WFDC6 WRN XAB2 XYLT1 YTHDF1 ZBTB32 ZC3H14 ZC3H7B ZFHX3 ZFP14 ZFYVE26
ZIM2 ZKSCAN1 ZMYM4 ZNF207 ZNF253 ZNF282 ZNF317 ZNF407 ZNF423 ZNF433 ZNF443 ZNF471 ZNF485 ZNF492 ZNF541 ZNF546 ZNF570 ZNF66 ZNF687 ZNF780B ZNF804A ZNF827 ZNF831 ZP2 ZSWIM6

Gene set: HT-29
